Organism: Xenopus tropicalis
Source: Alliance of Genome Resources disease annotations
Evidence codes: IEA electronic annotation

Associated genes (1):
- dscaml1 (Down syndrome cell adhesion molecule like 1): implicated via orthology, IEA based on dscaml1 (Dre)

Disease: ocular motor apraxia, Cogan type
An eye disease that is characterized by defective or absent horizontal voluntary eye movements, and defective or absent horizontal ocular attraction movements.
Identifier: DOID:0080849
Synonyms: Cogan's syndrome, type 2; COMA; congenital oculomotor apraxia; congenital saccade initiation failure; Ocular Motor Apraxia; Oculomotor Apraxia, Cogan Type
Parent terms: is a apraxia; is a Cogan syndrome
